Organism: Rattus norvegicus
Source: Rat Genome Database Pathway Ontology annotations
Evidence codes: ISO sequence orthology

Genes annotated directly (2):
- Atp4a (ATPase H+/K+ transporting subunit alpha): ISO from SMPDB
- Atp4b (ATPase H+/K+ transporting subunit beta): ISO from SMPDB

Pathway: pantoprazole pharmacokinetics pathway
The pathway of processing - absorption, distribution, metabolism or elimination - of pantoprazole, a compound in the class of proton pump inhibitors. Genetic variations can result in changes in the availability of the drug.
Identifier: PW:0001889
Parent terms: is a pantoprazole drug pathway
